Organism: Danio rerio
Source: Gene Ontology annotations
Aspect: molecular function
Evidence codes: IBA biological aspect of ancestor; IEA electronic annotation; ISS sequence or structural similarity

Genes annotated directly (1):
- plcd3a (phospholipase C, delta 3a): enables, IEA; ISS; IBA

Genes annotated directly: enables, IEA (8):
plcb4b, plcb1l, si:ch211-260p9.3, plcd4a, plch2a, plcb1, plch1, plcb2

Genes annotated directly: enables, IEA; IBA (9):
plcb3, plcb4a, plcd1b, plcd3b, plcd4b, plce1, plch2b, plcl1, plcl2

GO term: phosphatidylinositol-4,5-bisphosphate phospholipase C activity
Catalysis of the reaction: a 1,2-diacyl-sn-glycero-3-phospho-(1D-myo-inositol-4,5-bisphosphate) + H2O = 1D-myo-inositol 1,4,5-trisphosphate + a 1,2-diacyl-sn-glycerol + H+.
Identifier: GO:0004435
Synonyms: 1-phosphatidylinositol-4,5-bisphosphate phosphodiesterase activity; phosphatidylinositol-4,5-bisphosphate phospholipase C-type activity
Parent terms: is a C-type glycerophospholipase activity
